Organism: Homo sapiens
Source: ChEA3 tissue library, breast
Content: genes co-expressed with the factor in samples of this tissue

Co-expressed genes (300):
ZNF383 ZNF793 ZNF345 CA5A CYP3A5 DRAXIN ACBD7 KLRD1 RP5-1000K24.2 RASEF RP11-111M22.2 DNAL1 RP11-307A17.2 NMNAT1 ZNF506 ZNF713 OLA1P3 C2orf81 SLC35E3 ZNF891 TSLIG3C SAG TMEM236 MTO1 CHST6
RP11-455G16.1 ZNF850 MCF2L2 LRRC57 C2orf92 OR7D2 CORIN RPS6KA5 ACOT11 CSPG4P12 MTRFR RILPL1 RP11-169L17.3 SLC4A5 METTL2B DPY19L2P2 ZNF665 ZKSCAN3 PPP5D1P ASB3 HYKK MORN3 ZFP14 C5AR2 WDR31
LRRTM4 FAM153B ZNF674 ZNF605 AC156455.2 ZNF321P HINFP CYB5R5 TMEM212 ALG11 CATSPERG CROCCP3 SMIM31 ZNF556 EYS DCDC1 GALR1 GSG1 TOGARAM2 RNF125 DAPK2 RILPL2 SULT1B1 AP4S1 C4orf36
ZNF347 CCDC125 PEAK1 CRYBB2P1 ZNF562 ZNF554 FGF13 ASTN2 ZNF445 RAD51D SLFN12L GRAMD4P3 TCF23 WTIP ZNF471 DACT3 EFCAB11 TCEANC2 XKR9 HTN1 NPFFR1 CCDC30 KPNA5 AC008132.13 GABPB2
ZNF765 KIR3DX1 TCAF2 ZNF766 ATP1A4 MPLKIP ZNF519 MED9 GEMIN6 ZNF568 INTU RP11-10O17.1 ZNF844 MIPOL1 GADL1 PCDHA4 ZNF774 CHST12 FAM228B CCDC122 NPAP1 IDO2 GTF2IRD2 FRK TMEM192
ZNF430 RP11-74M13.4 GPR82 UNC80 RP11-153M7.3 XRCC2 PKD1L2 ZNF396 C4BPB NOPCHAP1 LYRM7 ZNF716 WDPCP ODF2L IZUMO1 NANOG ARL10 MYLK3 TBC1D32 ZNF670-ZNF695 MYOZ3 ATP10B COL28A1 OPRD1 CCDC144A
RPAP2 ADAMTSL3 SCAI CFAP221 AICDA KLHL33 TRMT9B MORC4 SLC24A4 TLCD3B CHRNA7 DHODH SLC36A2 HLA-L CCDC90B SLC9A4 ORC4 SEC14L6 LDHAL6CP OPA3 PATE4 XPNPEP3 CDH8 ZNF283 C2CD3
ZNF385C AC008072.1 RDH16 TVP23C UQCRHL PGM5P2 CT476828.21 CT476828.5 CYSLTR1 STK33 FAM221A ZNF483 RP11-308D16.2 PAAF1 CACNB4 TMEM266 REXO1L1P ABHD18 ZNF714 CFAP92 HELB ZNF70 PLCXD1 CNKSR3 ZBTB8B
CLNK TMC2 SPATA6L GLIPR1L2 C17orf75 FRMPD1 ZNF677 SLC26A8 RGR NOS1 ZNF154 CTD-2554C21.2 PRDM7 ZNF429 BLOC1S6 ZNF667 SULT1C5P ZNF599 CTD-2521M24.4 GPALPP1 TYW5 AL023806.1 ZNF566 GYG2P1 INO80C
YIPF4 DLEU1 CYB5R4 KIAA2012 LINC02210 DNAI4 ZNF470 ABRAXAS1 SMG1P7 CFAP69 ABHD1 AC016712.1 ZNF440 ZNF726 ZNF8 UNC13C CLN5 DDX25 LRMDA MEIOC IGHVII-30-43 MSH5 HAP1 TMEM45A RP11-2I17.1
TSPAN10 SLC27A5 THAP6 SCN3B CDKL5 TTC34 ANKRD36BP2 ZNF826P ASPA SLC25A16 ATP6AP1L TMEM182 SLC7A14 ZSCAN30 FAM241A FAM106A BCO2 HERC2P8 TBC1D8B TMEM116 CEP76 HYAL4 FBXO48 ROCK1P1 CCL16
SNX29P2 NIBAN3 PSPN AP006285.1 AP006285.2 ZNF684 EPPIN ATP9B RP11-15G8.1 ATXN3 AP005901.1 PIGP BCL2L14 MSANTD1 RP11-58E21.1 ZNF490 MAPKAPK5 ADAM32 HERC2P5 ZNF619 KIF6 SSBP2 KCNV1 MTCO1P25 ZNF549

Transcription factor: ZNF829 (zinc finger protein 829)
